Organism: Homo sapiens
Source: Enrichr library Virus-Host PPI P-HIPSTer 2020
Set type: human proteins that interact, or are predicted to interact, with a virus or viral protein
Resource: http://phipster.org/

Genes (16):
- ATM (ATM serine/threonine kinase)
- BRCA1 (BRCA1 DNA repair associated)
- CTNNB1 (catenin beta 1)
- ESR1 (estrogen receptor 1)
- GRB2 (growth factor receptor bound protein 2)
- SFN (stratifin)
- SRC (SRC proto-oncogene, non-receptor tyrosine kinase)
- STAT1 (signal transducer and activator of transcription 1)
- STAT3 (signal transducer and activator of transcription 3)
- VHL (von Hippel-Lindau tumor suppressor)
- YWHAB (tyrosine 3-monooxygenase/tryptophan 5-monooxygenase activation protein beta)
- YWHAE (tyrosine 3-monooxygenase/tryptophan 5-monooxygenase activation protein epsilon)
- YWHAG (tyrosine 3-monooxygenase/tryptophan 5-monooxygenase activation protein gamma)
- YWHAH (tyrosine 3-monooxygenase/tryptophan 5-monooxygenase activation protein eta)
- YWHAQ (tyrosine 3-monooxygenase/tryptophan 5-monooxygenase activation protein theta)
- YWHAZ (tyrosine 3-monooxygenase/tryptophan 5-monooxygenase activation protein zeta)

Gene set: Macacine alphaherpesvirus 1 DNA packaging terminase subunit 1 (gene: UL15)
